Organism: Homo sapiens
Source: LncTarD

Positively regulated targets (1):
- IRF4 (interferon regulatory factor 4): Acute myeloid leukemia, ceRNA(miR-125-5p), cell differentiation(-);tumorigenesis(-); PMID 27517498

Regulator (lncRNA or gene): linc-223 (MIR223 host gene)
